GO term: substrate-dependent cell migration
Species: Mus musculus
Database: Gene Ontology annotations
Description: The orderly movement of a cell from one site to another along a substrate such as the extracellular matrix; the migrating cell forms a protrusion that attaches to the substrate.
Identifier: GO:0006929
Synonyms: substrate-bound cell migration
Parent terms: is a cell migration
Child terms with annotated genes: substrate-dependent cell migration, cell extension (8); substrate-dependent cell migration, cell attachment to substrate (3); negative regulation of cell adhesion involved in substrate-bound cell migration (4); substrate-dependent cerebral cortex tangential migration (3)
Aspect: biological process
Evidence codes: IDA direct assay; IEA electronic annotation; IGI genetic interaction; IMP mutant phenotype; ISO sequence orthology

Genes annotated directly (9):
- Itga11 (integrin alpha 11): acts upstream of or within, IMP (results in movement of fibroblast) PMID:15183724 | involved in, IEA; ISO
- Itga2 (integrin alpha 2): involved in, IEA; ISO
- Snai2 (snail family zinc finger 2): acts upstream of or within, IMP (results in movement of endothelial cell) PMID:18663143
- Ston1 (stonin 1): acts upstream of or within, IGI with Cspg4 PMID:26437238; IMP PMID:26437238
- Anks1 (ankyrin repeat and SAM domain containing 1): involved in, IDA PMID:17875921
- Cspg4 (chondroitin sulfate proteoglycan 4): acts upstream of or within, IGI with Ston1 PMID:26437238
- Fmnl1 (formin-like 1): acts upstream of or within, IMP PMID:10958683
- Pdgfb (platelet derived growth factor subunit B): acts upstream of or within, IDA (results in movement of fibroblast) PMID:15183724
- Epha8 (Eph receptor A8): involved in, IDA PMID:17875921

Further genes annotated to more specific terms (17):
- Abl2 (ABL proto-oncogene 2, non-receptor tyrosine kinase)
- Atp5f1b (ATP synthase F1 subunit beta)
- Cttn (cortactin)
- Epb41l5 (erythrocyte membrane protein band 4.1 like 5)
- Fgfr1 (fibroblast growth factor receptor 1)
- Itgb1bp1 (integrin beta 1 binding protein 1)
- Myh10 (myosin, heavy polypeptide 10, non-muscle)
- Nck1 (non-catalytic region of tyrosine kinase adaptor protein 1)
- Nrp1 (neuropilin 1)
- Ntn1 (netrin 1)
- P2ry12 (purinergic receptor P2Y, G-protein coupled 12)
- Ptprc (protein tyrosine phosphatase receptor type C)
- Robo1 (roundabout guidance receptor 1)
- Shtn1 (shootin 1)
- Slit2 (slit guidance ligand 2)
- Spag6l (sperm associated antigen 6-like)
- Tnfrsf12a (tumor necrosis factor receptor superfamily, member 12a)
